Gene list: sacs
Organism: Homo sapiens
Source: Harmonizome dataset GeneRIF Biological Term Annotations
Set type: biological term
Association: gene-biological term associations from literature-supported statements describing functions of genes
Measurement: association by literature curation
sacsin molecular chaperone. This gene encodes the sacsin protein, which includes a UbL domain at the N-terminus, a DnaJ domain, and a HEPN domain at the C-terminus. The gene is highly expressed in the central nervous system, also found in skin, skeletal muscles and at low levels in the pancreas. This gene includes a very large exon spanning more than 12.8 kb. Mutations in this gene result in autosomal recessive spastic ataxia of Charlevoix-Saguenay (ARSACS), a neurodegenerative disorder characterized by early-onset cerebellar ataxia with spasticity and peripheral neuropathy. The authors of a publication on the effects of siRNA-mediated sacsin knockdown concluded that sacsin protects against mutant ataxin-1 and suggest that "the large multi-domain sacsin protein is able to recruit Hsp70 chaperone action and has the potential to regulate the effects of other ataxia proteins" (Parfitt et al., PubMed: 19208651). A pseudogene associated with this gene is located on chromosome 11. Alternative splicing of this gene results in multiple transcript variants. [provided by RefSeq, May 2013] (NCBI Entrez Gene Database, 26278)

Genes (4):
ATP2A1, ATP2B1, FOXC2, SACS
